Kinase: PINK1 (PTEN induced kinase 1)
Organism: Homo sapiens
Source: PTMsigDB
Category: kinase substrate sites curated by PhosphoSitePlus

Substrates and sites (12):
- EEF1A1 (eukaryotic translation elongation factor 1 alpha 1): S396
- NEDD8 (NEDD8 ubiquitin like modifier): S65
- RHOT1 (ras homolog family member T1): S156
- PRKN (parkin RBR E3 ubiquitin protein ligase): S65
- ZNF746 (zinc finger protein 746): S322; S613
- BCL2L1 (BCL2 like 1): S62
- TUFM (Tu translation elongation factor, mitochondrial): S219
- AJUBA (ajuba LIM protein): S39
- P62988: S65; T66
- MFN2 (mitofusin 2): S442
- PINK1 (PTEN induced kinase 1): S402; T257; S228
- LETM1 (leucine zipper and EF-hand containing transmembrane protein 1): T192
